MP_ABNORMAL_RETINA_BLOOD_VESSEL_PATTERN
Mus musculus, MSigDB 2026.2.Mm, Mammalian Phenotype Ontology

anomaly in the systematic arrangement of the blood vessels supplying the retina

Exact source: MP:0010098

Members (12):
- Bmp4 (bone morphogenetic protein 4)
- Cbs (cystathionine beta-synthase)
- Cd163 (CD163 antigen)
- Col4a1 (collagen, type IV, alpha 1)
- Cox14 (cytochrome c oxidase assembly protein 14)
- Gdf2 (growth differentiation factor 2)
- Lama1 (laminin, alpha 1)
- Nrp1 (neuropilin 1)
- Pax2 (paired box 2)
- Pdgfrb (platelet derived growth factor receptor, beta polypeptide)
- Pomgnt1 (protein O-linked mannose beta 1,2-N-acetylglucosaminyltransferase)
- Vldlr (very low density lipoprotein receptor)
